# Feeling Despair

Organism: Homo sapiens
Source: Harmonizome dataset DisGeNET Gene-Phenotype Associations
Set type: phenotype
Association: gene-phenotype associations curated from genetic association studies
Measurement: genetic association by data aggregation from genome-wide association and other genetic association studies

Genes (20):
APLN, ASPNAT, BDNF, C3AR1, CHRNB4, FLOT1, GRIA1, HOMER1, HTR1A, HTR7, IL6, LRIT1, NR3C1, PAM, PINK1, PSD, S100B, SHCBP1, SIRT1, USP46

Link: https://www.disgenet.org/browser/0/1/0/C0233488
